Organism: Homo sapiens
Source: Human Phenotype Ontology gene annotations

Genes with this phenotype in their diseases (122):
- SNHG14 (small nucleolar RNA host gene 14): Prader-Willi syndrome (OMIM:176270, frequent)
- CYBB (cytochrome b-245 beta chain): Chronic granulomatous disease (ORPHA:379, very frequent)
- IFIH1 (interferon induced with helicase C domain 1): Singleton-Merten syndrome 1 (OMIM:182250)
- TREX1 (three prime repair exonuclease 1): Systemic lupus erythematosus (ORPHA:536, occasional); systemic lupus erythematosus (OMIM:152700, 33/67)
- ERCC1 (ERCC excision repair 1, endonuclease non-catalytic subunit): COFS syndrome (ORPHA:1466, frequent)
- CYBC1 (cytochrome b-245 chaperone 1): Chronic granulomatous disease (ORPHA:379, very frequent)
- IKZF2 (IKAROS family zinc finger 2): immunodysregulation with variable immunodeficiency and autoimmunity (OMIM:621233, 1/1)
- SNORD115-1 (small nucleolar RNA, C/D box 115-1): Prader-Willi syndrome (OMIM:176270, frequent)
- MKRN3 (makorin ring finger protein 3): Prader-Willi syndrome (OMIM:176270, frequent)
- GJB3 (gap junction protein beta 3): Erythrokeratodermia variabilis (ORPHA:317, very frequent)
- KRT14 (keratin 14): Epidermolysis bullosa simplex with mottled pigmentation (ORPHA:79397, occasional)
- BANK1 (B cell scaffold protein with ankyrin repeats 1): Systemic lupus erythematosus (ORPHA:536, occasional)
- NBN (nibrin): Nijmegen breakage syndrome (ORPHA:647, occasional)
- KCTD1 (potassium channel tetramerization domain containing 1): scalp-ear-nipple syndrome (OMIM:181270, 1/17)
- ERCC8 (ERCC excision repair 8, CSA ubiquitin ligase complex subunit): Cockayne syndrome type 3 (ORPHA:90324, frequent); Cockayne syndrome type 1 (ORPHA:90321, very frequent); Cockayne syndrome type 1 (OMIM:216400, 8/9); 1 more
- DNASE1 (deoxyribonuclease 1): Systemic lupus erythematosus (ORPHA:536, occasional); systemic lupus erythematosus (OMIM:152700, 33/67)
- PLD4 (phospholipase D family member 4): Systemic Lupus Erythematosus 18 (OMIM:621369, 1/1)
- COL7A1 (collagen type VII alpha 1 chain): Localized dystrophic epidermolysis bullosa, acral form (ORPHA:158673, frequent)
- SPP1 (secreted phosphoprotein 1): Systemic lupus erythematosus (ORPHA:536, occasional)
- SAMHD1 (SAM and HD domain containing deoxynucleoside triphosphate triphosphohydrolase 1): chilblain lupus 2 (OMIM:614415, 1/2)
- SLC6A19 (solute carrier family 6 member 19): Hartnup disease (OMIM:234500, 1/1); Hartnup disease (ORPHA:2116, very frequent)
- ERCC4 (ERCC excision repair 4, endonuclease catalytic subunit): Cockayne syndrome type 1 (ORPHA:90321, very frequent); xeroderma pigmentosum group F (OMIM:278760); Xeroderma pigmentosum-Cockayne syndrome complex (ORPHA:220295, very frequent); 2 more
- SNORD116-1 (small nucleolar RNA, C/D box 116-1): Prader-Willi syndrome (OMIM:176270, frequent)
- LYST (lysosomal trafficking regulator): Chédiak-Higashi syndrome (ORPHA:167, frequent)
- CYBA (cytochrome b-245 alpha chain): Chronic granulomatous disease (ORPHA:379, very frequent)
- C4B (complement C4B (Chido/Rodgers blood group)): Systemic lupus erythematosus (ORPHA:536, occasional)
- PPOX (protoporphyrinogen oxidase): variegate porphyria (OMIM:176200); Variegate porphyria (ORPHA:79473, frequent); variegate porphyria, childhood-onset (OMIM:620483, 1/1)
- NCF2 (neutrophil cytosolic factor 2): Chronic granulomatous disease (ORPHA:379, very frequent)
- IL10 (interleukin 10): Systemic lupus erythematosus (ORPHA:536, occasional)
- GTF2H5 (general transcription factor IIH subunit 5): Trichothiodystrophy (ORPHA:33364, occasional); trichothiodystrophy 3, photosensitive (OMIM:616395, 4/4)
- ALAS2 (5'-aminolevulinate synthase 2): X-linked erythropoietic protoporphyria (OMIM:300752)
- ABCB6 (ATP binding cassette subfamily B member 6 (LAN blood group)): Dyschromatosis universalis hereditaria (ORPHA:241, frequent)
- DHCR7 (7-dehydrocholesterol reductase): Smith-Lemli-Opitz syndrome (ORPHA:818, frequent)
- BLK (BLK proto-oncogene, Src family tyrosine kinase): Systemic lupus erythematosus (ORPHA:536, occasional)
- NCF1 (neutrophil cytosolic factor 1): Chronic granulomatous disease (ORPHA:379, very frequent)
- BLM (BLM RecQ like helicase): Bloom syndrome (OMIM:210900); Bloom syndrome (ORPHA:125, frequent)
- JAZF1 (JAZF zinc finger 1): Systemic lupus erythematosus (ORPHA:536, occasional)
- TARS1 (threonyl-tRNA synthetase 1): Trichothiodystrophy (ORPHA:33364, occasional)
- ERCC2 (ERCC excision repair 2, TFIIH core complex helicase subunit): cerebrooculofacioskeletal syndrome 2 (OMIM:610756, 1/1); COFS syndrome (ORPHA:1466, frequent); trichothiodystrophy 1, photosensitive (OMIM:601675, 11/11); 4 more
- CPOX (coproporphyrinogen oxidase): harderoporphyria (OMIM:618892); hereditary coproporphyria (OMIM:121300); Hereditary coproporphyria (ORPHA:79273, occasional)
- NCF4 (neutrophil cytosolic factor 4): Chronic granulomatous disease (ORPHA:379, very frequent)
- UROD (uroporphyrinogen decarboxylase): familial porphyria cutanea tarda (OMIM:176100, 1/1)
- FDXR (ferredoxin reductase): multiple mitochondrial dysfunctions syndrome 9B (OMIM:620887, 1/1)
- PRICKLE1 (prickle planar cell polarity protein 1): Progressive myoclonic epilepsy type 1 (ORPHA:308, occasional)
- ERCC3 (ERCC excision repair 3, TFIIH core complex helicase subunit): xeroderma pigmentosum group B (OMIM:610651); Xeroderma pigmentosum-Cockayne syndrome complex (ORPHA:220295, very frequent); Trichothiodystrophy (ORPHA:33364, occasional); 2 more
- RECQL4 (RecQ like helicase 4): Rothmund-Thomson syndrome type 2 (OMIM:268400)
- KRT10 (keratin 10): Autosomal dominant epidermolytic ichthyosis (ORPHA:312, frequent)
- XPA (XPA, DNA damage recognition and repair factor): xeroderma pigmentosum group A (OMIM:278700, 1/1); Xeroderma pigmentosum (ORPHA:910, very frequent)
- PWRN1 (Prader-Willi region non-protein coding RNA 1): Prader-Willi syndrome (OMIM:176270, frequent)
- HERC2 (HECT and RLD domain containing E3 ubiquitin protein ligase 2): Prader-Willi syndrome (OMIM:176270, frequent)
- TLR7 (toll like receptor 7): Systemic lupus erythematosus (ORPHA:536, occasional)
- MKRN3-AS1 (MKRN3 antisense RNA 1): Prader-Willi syndrome (OMIM:176270, frequent)
- CARS1 (cysteinyl-tRNA synthetase 1): Trichothiodystrophy (ORPHA:33364, occasional)
- ERCC5 (ERCC excision repair 5, endonuclease): cerebrooculofacioskeletal syndrome 3 (OMIM:616570); COFS syndrome (ORPHA:1466, frequent); xeroderma pigmentosum group G (OMIM:278780, 3/3); 2 more
- TNFSF4 (TNF superfamily member 4): Systemic lupus erythematosus (ORPHA:536, occasional)
- KIAA0319L (KIAA0319 like): Systemic lupus erythematosus (ORPHA:536, occasional)
- EPM2A (EPM2A glucan phosphatase, laforin): myoclonic epilepsy of Lafora 1 (OMIM:254780)
- GTF2E2 (general transcription factor IIE subunit 2): Trichothiodystrophy (ORPHA:33364, occasional)
- FERMT1 (FERM domain containing kindlin 1): Kindler syndrome (OMIM:173650, 8/11); Kindler epidermolysis bullosa (ORPHA:2908, very frequent)
- MVK (mevalonate kinase): Porokeratosis of Mibelli (ORPHA:735, frequent); Disseminated superficial actinic porokeratosis (ORPHA:79152, frequent)
- RORB (RAR related orphan receptor B): epilepsy, idiopathic generalized, susceptibility to, 15 (OMIM:618357)
- GTF2H4 (general transcription factor IIH subunit 4): (OMIM:621435, 1/1)
- TNFAIP3 (TNF alpha induced protein 3): Systemic lupus erythematosus (ORPHA:536, occasional)
- RECQL (RecQ like helicase): RECON progeroid syndrome (OMIM:620370, 3/3)
- FCGR2B (Fc gamma receptor IIb): Systemic lupus erythematosus (ORPHA:536, occasional); systemic lupus erythematosus (OMIM:152700, 33/67)
- AARS1 (alanyl-tRNA synthetase 1): Trichothiodystrophy (ORPHA:33364, occasional)
- PEPD (peptidase D): Prolidase deficiency (ORPHA:742, very frequent)
- ETS1 (ETS proto-oncogene 1, transcription factor): Systemic lupus erythematosus (ORPHA:536, occasional)
- KRT1 (keratin 1): Autosomal dominant epidermolytic ichthyosis (ORPHA:312, frequent)
- IGHG1 (immunoglobulin heavy constant gamma 1 (G1m marker)): Systemic lupus erythematosus (ORPHA:536, occasional)
- CTLA4 (cytotoxic T-lymphocyte associated protein 4): Systemic lupus erythematosus (ORPHA:536, occasional)
- GJA1 (gap junction protein alpha 1): Erythrokeratodermia variabilis (ORPHA:317, very frequent)
- PMVK (phosphomevalonate kinase): Porokeratosis of Mibelli (ORPHA:735, frequent)
- PORCN (porcupine O-acyltransferase): Focal dermal hypoplasia (ORPHA:2092, frequent)
- MAGEL2 (MAGE family member L2): Prader-Willi syndrome (OMIM:176270, frequent)
- STAT4 (signal transducer and activator of transcription 4): Systemic lupus erythematosus (ORPHA:536, occasional)
- SCARB2 (scavenger receptor class B member 2): Progressive myoclonic epilepsy type 1 (ORPHA:308, occasional)
- CLTRN (collectrin, amino acid transport regulator): Hartnup disease (ORPHA:2116, very frequent)
- XPC (XPC complex subunit, DNA damage recognition and repair factor): xeroderma pigmentosum group C (OMIM:278720); Xeroderma pigmentosum (ORPHA:910, very frequent)
- KDSR (3-ketodihydrosphingosine reductase): Erythrokeratodermia variabilis (ORPHA:317, very frequent)
- TNIP1 (TNFAIP3 interacting protein 1): Systemic lupus erythematosus (ORPHA:536, occasional)
- GJB4 (gap junction protein beta 4): Erythrokeratodermia variabilis (ORPHA:317, very frequent)
- ERCC6 (ERCC excision repair 6, chromatin remodeling factor): Cockayne syndrome type 2 (OMIM:133540); Cockayne syndrome type 3 (ORPHA:90324, frequent); Cockayne syndrome type 1 (ORPHA:90321, very frequent); 3 more
- CSTB (cystatin B): Progressive myoclonic epilepsy type 1 (ORPHA:308, occasional)
- FDFT1 (farnesyl-diphosphate farnesyltransferase 1): squalene synthase deficiency (OMIM:618156, 3/3)
- DDB2 (damage specific DNA binding protein 2): xeroderma pigmentosum group E (OMIM:278740); Xeroderma pigmentosum (ORPHA:910, very frequent)
- UROS (uroporphyrinogen III synthase): congenital erythropoietic porphyria (OMIM:263700)
- ITGAM (integrin subunit alpha M): Systemic lupus erythematosus (ORPHA:536, occasional)
- FCGR2A (Fc gamma receptor IIa): systemic lupus erythematosus (OMIM:152700, 33/67)
- PXK (PX domain containing serine/threonine kinase like): Systemic lupus erythematosus (ORPHA:536, occasional)
- DBR1 (debranching RNA lariats 1): Trichothiodystrophy (ORPHA:33364, occasional)
- PDCD1 (programmed cell death 1): Systemic lupus erythematosus (ORPHA:536, occasional)
- PCNA (proliferating cell nuclear antigen): ataxia-telangiectasia-like disorder 2 (OMIM:615919, 4/4); PCNA-related progressive neurodegenerative photosensitivity syndrome (ORPHA:438134, very frequent)
- IRAK1 (interleukin 1 receptor associated kinase 1): Systemic lupus erythematosus (ORPHA:536, occasional)
- FDPS (farnesyl diphosphate synthase): Disseminated superficial actinic porokeratosis (ORPHA:79152, frequent)
- DNA2 (DNA replication helicase/nuclease 2): Rothmund-Thomson syndrome type 4 (OMIM:620819, 7/7)
- UBE2L3 (ubiquitin conjugating enzyme E2 L3): Systemic lupus erythematosus (ORPHA:536, occasional)
- GABRA1 (gamma-aminobutyric acid type A receptor subunit alpha1): developmental and epileptic encephalopathy, 19 (OMIM:615744, 1/1)
- NPAP1 (nuclear pore associated protein 1): Prader-Willi syndrome (OMIM:176270, frequent)
- FECH (ferrochelatase): Autosomal erythropoietic protoporphyria (ORPHA:79278, very frequent)
- SYNGAP1 (synaptic Ras GTPase activating protein 1): SYNGAP1-related developmental and epileptic encephalopathy (ORPHA:544254, occasional)
- MECP2 (methyl-CpG binding protein 2): Systemic lupus erythematosus (ORPHA:536, occasional)
- CARMIL2 (capping protein regulator and myosin 1 linker 2): severe combined immunodeficiency due to CARMIL2 deficiency (OMIM:618131, 2/4)
- PTPN22 (protein tyrosine phosphatase non-receptor type 22): Systemic lupus erythematosus (ORPHA:536, occasional)
- TP63 (tumor protein p63): ADULT syndrome (OMIM:103285)
- PWAR1 (Prader Willi/Angelman region RNA 1): Prader-Willi syndrome (OMIM:176270, frequent)
- IRF5 (interferon regulatory factor 5): Systemic lupus erythematosus (ORPHA:536, occasional)
- HLA-DRB1 (major histocompatibility complex, class II, DR beta 1): Systemic lupus erythematosus (ORPHA:536, occasional)
- C4A (complement C4A (Chido/Rodgers blood group)): complement component 4a deficiency (OMIM:614380); Systemic lupus erythematosus (ORPHA:536, occasional)
- KRT5 (keratin 5): Epidermolysis bullosa simplex with mottled pigmentation (ORPHA:79397, occasional)
- FCGR3B (Fc gamma receptor IIIb): Systemic lupus erythematosus (ORPHA:536, occasional)
- RNF113A (ring finger protein 113A): trichothiodystrophy 5, nonphotosensitive (OMIM:300953); Trichothiodystrophy (ORPHA:33364, occasional)
- CR2 (complement C3d receptor 2): Systemic lupus erythematosus (ORPHA:536, occasional)
- RNU2-2 (RNA, U2 small nuclear 2): developmental and epileptic encephalopathy 119 (OMIM:621304, 1/1)
- POLH (DNA polymerase eta): xeroderma pigmentosum variant type (OMIM:278750, 1/1); Xeroderma pigmentosum variant (ORPHA:90342, very frequent)
- LIG4 (DNA ligase 4): LIG4 syndrome (ORPHA:99812, frequent); DNA ligase IV deficiency (OMIM:606593, 2/4)
- SLC17A9 (solute carrier family 17 member 9): Disseminated superficial actinic porokeratosis (ORPHA:79152, frequent)
- UVSSA (UV stimulated scaffold protein A): UV-sensitive syndrome 3 (OMIM:614640)
- DDX6 (DEAD-box helicase 6): intellectual developmental disorder with impaired language and dysmorphic facies (OMIM:618653, 1/4)
- MPLKIP (M-phase specific PLK1 interacting protein): Trichothiodystrophy (ORPHA:33364, occasional)
- CLPX (caseinolytic mitochondrial matrix peptidase chaperone subunit X): protoporphyria, erythropoietic, 2 (OMIM:618015, 3/3)
- MVD (mevalonate diphosphate decarboxylase): Disseminated superficial actinic porokeratosis (ORPHA:79152, frequent)

Genes in whose patients this phenotype was looked for and not seen (5):
- TARS1 : trichothiodystrophy 7, nonphotosensitive (OMIM:618546, 0/1)
- ERCC6L2 (ERCC excision repair 6 like 2): pancytopenia-developmental delay syndrome (OMIM:615715, 0/3)
- GPNMB (glycoprotein nmb): amyloidosis, primary localized cutaneous, 3 (OMIM:617920, 0/9)
- TREX1 : chilblain lupus 1 (OMIM:610448, 0/3)
- GTF2E2 : trichothiodystrophy 6, nonphotosensitive (OMIM:616943, 0/2)

Further genes annotated to more specific terms (2):
GATA1, NHLRC1

Phenotype: Cutaneous photosensitivity
An increased sensitivity of the skin to light. Photosensitivity may result in a rash upon exposure to the sun (which is known as photodermatosis). Photosensitivity can be diagnosed by phototests in which light is shone on small areas of skin.
Identifier: HP:0000992
Synonyms: Photosensitive skin; Photosensitive skin rashes; Photosensitivity; Sensitivity to sunlight; Skin photosensitivity; Sun sensitivity
Parent terms: is a Generalized abnormality of skin
Child terms with annotated genes: Severe photosensitivity (6)
